Organism: Homo sapiens
Source: Harmonizome dataset WikiPathways Pathways
Set type: pathway

Genes (43):
NOG CHUK NFKB1 MYC TCF3 IVL WNT10B MSX2 PTCH1 BMPR1A WNT10A IKBKB SMO TP63 GSK3B FZD1 BMP4 VCAN CCN2 CTNNB1 EGF IKBKG LRP6 LEF1 SP5
EDAR FGFR1 FGF7 DKK4 FGFR2 NCAM1 FGF20 CDH3 GJB6 KRT10 NFKBIB LRP5 EGFR INHBA SHH FST EDA DVL1

Gene list: Hair Follicle Development: Induction (Part 1 of 3)(Homo sapiens)
Link: http://www.wikipathways.org/instance/WP2804_r79882
